# positive regulation of humoral immune response mediated by circulating immunoglobulin (GO:0002925)

Organism: Mus musculus
Source: miEAA, GO Annotations indirect mature

microRNAs (8):
mmu-miR-3087-3p, mmu-miR-296-3p, mmu-miR-3967, mmu-miR-3470a, mmu-miR-19a-3p, mmu-miR-125b-5p, mmu-miR-351-5p, mmu-miR-298-5p
